Organism: Caenorhabditis elegans
Source: Gene Ontology annotations
Aspect: cellular component
Evidence codes: IBA biological aspect of ancestor; IDA direct assay

Genes annotated directly (5):
- dex-1: located in, IDA PMID:19344940
- dat-1 (Sodium-dependent dopamine transporter): located in, IDA PMID:15992384; IDA (part of dopaminergic neuron) PMID:31083672
- dma-1 (LRRCT domain-containing protein): located in, IDA PMID:26052671
- mps-1 (MiRP K channel accessory Subunit): located in, IDA PMID:19387491
- dyf-7 (Protein dyf-7): located in, IDA PMID:19344940

Genes annotated directly: is active in, IBA (5):
egl-36, lgc-36, lgc-37, shw-1, shw-3

GO term: dendrite membrane
The portion of the plasma membrane surrounding a dendrite.
Identifier: GO:0032590
Parent terms: is a neuron projection membrane; part of dendrite
